# PMC4682379 F4

Organism: Homo sapiens
Source: Enrichr library PFOCR Pathways 2023
Set type: genes read from a pathway figure of a published paper
Resource: https://pfocr.wikipathways.org/

Genes (14):
ATM, ATR, E2F1, FHL2, MAP4, MMP2, MTA2, PIAS1, PIAS2, RANBP2, TDG, TDG-PS, XPA, XPC

Study: PMC4682379
